Organism: Rattus norvegicus
Source: Gene Ontology annotations
Aspect: molecular function
Evidence codes: IEA electronic annotation

Genes annotated directly (1):
- Pipox (pipecolic acid and sarcosine oxidase): enables, IEA

Further genes annotated to more specific terms (2):
- Paox (polyamine oxidase)
- Smox (spermine oxidase)

GO term: oxidoreductase activity, acting on the CH-NH group of donors, oxygen as acceptor
Catalysis of an oxidation-reduction (redox) reaction in which a CH-NH group acts as a hydrogen or electron donor and reduces oxygen.
Identifier: GO:0016647
Parent terms: is a oxidoreductase activity, acting on the CH-NH group of donors
Child terms with annotated genes: sarcosine oxidase activity (1); polyamine oxidase activity (2); L-pipecolate oxidase activity (1)
